UUA codon-amino acid adaptor activity
Nakaseomyces glabratus CBS 138, Gene Ontology annotations

A triplet codon-amino acid adaptor activity that recognizes a UUA codon.

Identifier: GO:0033403
Synonyms: TTA codon-amino acid adaptor activity
Parent terms: is a triplet codon-amino acid adaptor activity
Aspect: molecular function
Evidence codes: ISM sequence model; ISO sequence orthology

Genes annotated directly (4):
- tL(UAA)3 (tRNA-Leu): enables, ISM PMID:9023104
- tL(UAA)1 (tRNA-Leu): enables, ISM PMID:9023104
- tL(UAA)4mt: enables, ISM PMID:9023104; ISO PMID:12527359
- tL(UAA)2 (tRNA-Leu): enables, ISM PMID:9023104
